angioid streaks
Homo sapiens, Harmonizome dataset DISEASES Text-mining Gene-Disease Association Evidence Scores

OMIM mapping confirmed by DO. [SN]. (Human Disease Ontology, DOID_13401)

Set type: disease
Association: gene-disease associations from automated text-mining of biomedical literature
Measurement: association by text-mining

Genes (18):
ABCC6, GGCX, VEGFA, TACSTD2, VKORC1, FZD4, ENPP1, CDAN1, TGFBI, COL2A1, TRIM37, LCAT, ATP7A, FTH1, FTL, CALCA, CCN2, TNFRSF11B
